# NONHSAG048416

Organism: Homo sapiens
Source: miEAA, NPInter mature

microRNAs (4):
hsa-miR-10a-3p, hsa-miR-10b-3p, hsa-miR-339-5p, hsa-miR-486-3p
